# PTPN7

Organism: Homo sapiens
Source: Harmonizome dataset Pathway Commons Protein-Protein Interactions
Set type: interacting protein
Association: protein-protein associations from low-throughput or high-throughput protein-protein interaction data
Measurement: association by data aggregation

protein tyrosine phosphatase, non-receptor type 7. The protein encoded by this gene is a member of the protein tyrosine phosphatase (PTP) family. PTPs are known to be signaling molecules that regulate a variety of cellular processes including cell growth, differentiation, mitotic cycle, and oncogenic transformation. This gene is preferentially expressed in a variety of hematopoietic cells, and is an early response gene in lymphokine stimulated cells. The non-catalytic N-terminus of this PTP can interact with MAP kinases and suppress the MAP kinase activities. This PTP was shown to be involved in the regulation of T cell antigen receptor (TCR) signaling, which was thought to function through dephosphorylating the molecules related to MAP kinase pathway. Multiple alternatively spliced transcript variants have been found for this gene. [provided by RefSeq, Dec 2010] (NCBI Entrez Gene Database, 5778)

Genes (8):
- MAPK1 (mitogen-activated protein kinase 1)
- UBC (ubiquitin C)
- MAPK14 (mitogen-activated protein kinase 14)
- APP (amyloid beta precursor protein)
- PRKACA (protein kinase cAMP-activated catalytic subunit alpha)
- MAPK3 (mitogen-activated protein kinase 3)
- PRKCQ (protein kinase C theta)
- CDH2 (cadherin 2)

Link: http://www.ncbi.nlm.nih.gov/gene/5778
